Organism: Macaca mulatta
Source: Gene Ontology annotations
Aspect: biological process
Evidence codes: IBA biological aspect of ancestor; IEA electronic annotation

Genes annotated directly (1):
- TAAR4 (trace amine associated receptor 4): involved in, IBA; IEA

Genes annotated directly: involved in, IEA (6):
HTR2C HTR1A DEAF1 GRIN2B MAPK8IP2 MDK

GO term: behavioral fear response
An acute behavioral change resulting from a perceived external threat.
Identifier: GO:0001662
Synonyms: behavioural fear response
Parent terms: is a behavioral defense response; is a fear response
